zinc ion transmembrane transporter activity
Schizosaccharomyces pombe, Gene Ontology annotations

Enables the transfer of zinc (Zn) ions from one side of a membrane to the other.

Identifier: GO:0005385
Parent terms: is a transition metal ion transmembrane transporter activity
Child terms with annotated genes: high-affinity zinc transmembrane transporter activity (1)
Aspect: molecular function
Evidence codes: EXP inferred from experiment; IBA biological aspect of ancestor; IEA electronic annotation; IGI genetic interaction; IMP mutant phenotype

Genes annotated directly (6):
- zrg17 (Zn(2+) transporter Zrg17): enables, IGI with cis4 PMID:18199682; EXP (part of intracellular zinc ion homeostasis; part of zinc ion import into organelle) PMID:29529046; EXP (part of cellular response to zinc ion starvation; part of zinc ion import into organelle) PMID:29529046
- cis4 (Golgi zinc importer, CDF family, Cis4): enables, IMP PMID:18199682; EXP (part of intracellular zinc ion homeostasis; part of zinc ion import into organelle) PMID:29529046; EXP (part of cellular response to zinc ion starvation; part of zinc ion import into organelle) PMID:29529046; IEA; 1 more
- zhf1 (ER zinc importer, CDF family, Zhf1): enables, IMP (part of zinc ion import into endoplasmic reticulum) PMID:11886869; IBA
- zip2 (zinc transporter): enables, IBA
- zrt1 (high-affinity Zn(2+) transporter Zrt1): enables, IEA; IBA
- zip3 (ZIP zinc transporter 1): enables, IBA
